# HSFX2 (heat shock transcription factor family, X-linked 2)

Organism: Homo sapiens
Source: ChEA3 tissue library, colon
Content: genes co-expressed with the factor in samples of this tissue

Co-expressed genes (300):
GJC2, RP4-800G7.1, CEMP1, CLMB, NAA10, RP4-583P15.14, RP11-568K15.2, TRNP1, RP1-13D10.3, TALDO1, VSIG10L, AC006011.4, LINC00265-2P, HRAS, LUZP6, GALNT14, CTD-2369P2.12, AL513523.1, AL513523.2, RP3-426I6.2, UPK3B, RP11-613M5.1, RP11-563H6.1, RP11-357K9.2, RP13-228J13.5,
SULT2B1, TMSB10P1, RP11-583F2.6, NSUN5P2, RP11-466C23.5, TMSB10, RP1-37N7.5, G6PD, MYPOP, TMEM240, FITM1, CTC-428G20.1, NRADDP, PSMC1P5, ST20, PLAAT3, APRT, AC004556.1, PAXX, RP11-321C24.4, ZNF524, CTD-2503O16.1, EEFSEC, NDUFS6, RPL9P29,
COMT, RPL23AP21, NUDT1, B3GALT6, DNLZ, MRPL28, PPP1R14B, RP11-326A19.5, RP11-368M16.9, TSR3, TREX2, RP1-228P16.1, BRI3, UQCC2, RP11-27I1.6, LSM10, SDHAF2, FTL, GNB2, PRB3, BAX, RP11-974F13.1, AC002398.9, UBE2M, MLLT10P1,
TMEM222, FTLP14, SAC3D1, BTBD16, HOXC5, TMEM160, NPRL3, CES5AP1, NHERF2, PGBD3, CXCR5, PSMD13, GS1-345D13.1, RP11-725G5.3, KCNE5, SRM, RP11-895M11.2, UNC93B2, RP13-122B23.9, DDX11L2, AC110615.1, RP4-583P15.15, CLN6, SSU72, AURKAIP1,
FAM50A, FIBP, SSNA1, NRM, CDRT15P14, NDUFB9, MT1P1, LAGE3, IRF3, SLC35B2, ERI3, NMB, CCDC85B, RPP21, MRPL20, CHRAC1, UBE2J2, SPRN, RP11-420C9.1, COPRS, CRYGS, LAMTOR4, RPS23P6, VENTXP3, CAPNS2,
BBLN, SLC66A1, TMEM86B, INO80B-WBP1, FAM89B, ITPA, RHBDF1, AL355480.4, INAFM1, TCAP, ZNF865, PIH1D1, NOC4L, EPHB6, MRPS34, CTD-2372A4.1, CISD3, ZNHIT2, FTH1, TLCD1, BCAP31, DTYMK, TMEM278, RPS20P33, TSEN34,
FPGS, TMSB10P2, CARD9, SURF2, MEA1, PDRG1, RP11-34P13.16, ZACN, RP11-109N23.6, MFSD2B, RPS19BP1, CALB2, TOMM6, PLA2G4B, RHBDD3, ZBED10P, TXNRD2, ENKD1, FAU, FBL, PPP2R3B, FDX2, SELENOO, E2F1, PTDSS2,
RAB5IF, PFDN5, ITGB1BP1, ACD, MRPS12, OR51G2, SLC19A1, SLC25A1, F8A1, TAFAZZIN, SH3GL1P3, HMBS, PSMB3, RPL3P4, SETD6, DXO, EMC9, AC005077.14, EIF6, PSMG3, HPDL, TMED1, MRPL54, TAF10, SLC2A4RG,
TSSK1A, SNRNP25, ATP6V0B, RP11-34P13.15, RPL18, PANX2, PPP1R35, ABHD16B, EGLN2, CYP2D7, ZMYND19, GTF3A, CDC34, TPRA1, ARPC5L, PSENEN, ZGLP1, IMPDH1, VEGFB, CENPB, ST3GAL1, PIGQ, CTC-435M10.3, CNN2, UCN,
ARHGAP23, UPK3BL1, CH17-264B6.3, USP21, SAMD1, MRPS24, ZNF444, MBD3, TOP3BP1, PQBP1, ORAI1, MBOAT7, CTD-2282P23.1, RPL24, GMEB2, ALKBH4, AC079741.2, JMJD4, RP1-96H9.5, PHF19, SARS2, XKR8, HDDC3, C1orf159, PRELID1,
TNK2, NSUN5, SPSB2, YIF1A, CTA-963H5.5, NMRAL1, AC109829.1, PRR14, DHX34, AC016629.7, CTRL, AC112497.1, RPS21, OR7E22P, RALY, MOB2, SFTA2, RPS6KA4, GSK3A, NPIPA3, ABHD12, SHARPIN, ARMC7, FUNDC2, LOC401913,
TRAF2, FO538757.1, ZYX, RP11-572P18.1, EMD, AVEN, AC083899.3, UBXN1, RASSF7, TOMM40, ADAP1, ANXA2R, FAM229A, TMEM223, C1orf35, CCM2, GNB1L, ALDH16A1, PYCR3, RNF113A, PERM1, KLK11, RP13-401N8.3, RP11-360O19.1, TBC1D10B
